# porphyrin-containing compound catabolic process (GO:0006787)

Organism: Mus musculus
Source: miEAA, GO Annotations indirect mature

microRNAs (1):
- mmu-miR-122-5p
